Organism: Schizosaccharomyces pombe
Source: Gene Ontology annotations
Aspect: molecular function
Evidence codes: ISO sequence orthology

Genes annotated directly (1):
- mba1 (respiratory complex assembly protein): enables, ISO

GO term: mitochondrial large ribosomal subunit binding
Binding to a mitochondrial large ribosomal subunit.
Identifier: GO:0140978
Synonyms: mitochondrial ribosomal large subunit binding
Parent terms: is a ribosomal large subunit binding; is a mitochondrial ribosome binding
